Relations of Homo sapiens RNF8 in curated interaction databases, through Pathway Commons

RNF8 interacts with A2ML1 (BioGRID) [PMID 35831895]; ABCF1 (BioGRID) [PMID 35831895]; ACTB (BioGRID) [PMID 35831895]; ACTL6A (BioGRID) [PMID 35831895]; ACTN1 (BioGRID) [PMID 35831895]; AHSG (BioGRID) [PMID 35831895]; AIMP1 (BioGRID) [PMID 35831895]; AKT1 (BioGRID) [PMID 32597970]; ALB (BioGRID) [PMID 35831895]; ALDOA (BioGRID) [PMID 35831895]; AMOTL2 (IntAct/BioGRID) [PMID 32296183]; ANXA1 (BioGRID) [PMID 35831895]; ANXA2 (BioGRID) [PMID 35831895]; ANXA4 (BioGRID) [PMID 35831895]; ANXA5 (BioGRID) [PMID 35831895]; AP2A1 (BioGRID) [PMID 35831895]; AP2B1 (BioGRID) [PMID 35831895]; APOD (BioGRID) [PMID 35831895]; AR (BioGRID) [PMID 35428760]; ARG1 (BioGRID) [PMID 35831895]; ASAH1 (BioGRID) [PMID 35831895]; ATF1 (BioGRID) [PMID 35831895]; ATM (IntAct) [PMID 18001825]; ATP5F1A (BioGRID) [PMID 35831895]; ATP5F1B (BioGRID) [PMID 35831895].
RNF8 interacts with ATP5F1C (BioGRID) [PMID 35831895]; AZGP1 (BioGRID) [PMID 35831895]; BARD1 (BioGRID) [PMID 27035619]; BCL10 (BioGRID) [PMID 24732096]; BLM (BioGRID) [PMID 23708797, 29523790]; BRCA1 (IntAct) [PMID 18001825]; BUB3 (BioGRID) [PMID 35831895]; C2CD6 (IntAct/BioGRID) [PMID 32296183]; CALCOCO1 (IntAct/BioGRID) [PMID 32296183]; CALML3 (BioGRID) [PMID 35831895]; CALML5 (BioGRID) [PMID 35831895]; CAPRIN1 (BioGRID) [PMID 35831895]; CAPZA1 (BioGRID) [PMID 35831895]; CASP12 (BioGRID) [PMID 35831895]; CASP14 (BioGRID) [PMID 35831895]; CAT (BioGRID) [PMID 35831895]; CCDC14 (IntAct/BioGRID) [PMID 32296183]; CCDC50 (IntAct/BioGRID) [PMID 32296183]; CCDC85B (IntAct/BioGRID/HPRD) [PMID 16189514]; CCT5 (BioGRID) [PMID 35831895]; CDK1 (BioGRID) [PMID 35831895]; CEP44 (IntAct/BioGRID/HPRD) [PMID 16189514, 32296183]; CEP85 (IntAct/BioGRID) [PMID 32296183]; CFLAR (BioGRID) [PMID 33469115]; CHD4 (IntAct/BioGRID) [PMID 22531782, 26546801].
RNF8 interacts with CHEK2 (IntAct/DIP/BioGRID) [PMID 22266820, 33016929]; CHUK (BioGRID) [PMID 28499869]; CKAP4 (BioGRID) [PMID 35831895]; CLK2 (IntAct/BioGRID) [PMID 32296183]; CLK3 (IntAct/BioGRID) [PMID 32296183]; CLTA (BioGRID) [PMID 35831895]; CLTC (BioGRID) [PMID 35831895]; CLYBL (BioGRID) [PMID 35831314]; CPA4 (BioGRID) [PMID 35831895]; CSTA (BioGRID) [PMID 35831895]; CTNNB1 (BioGRID) [PMID 32549753]; CTRL (BioGRID) [PMID 35831895]; CTSB (BioGRID) [PMID 35831895]; CTSD (BioGRID) [PMID 35831895]; DAP3 (BioGRID) [PMID 35831895]; DCD (BioGRID) [PMID 35831895]; DDB1 (BioGRID) [PMID 35831895]; DDIT4L (IntAct) [PMID 32296183]; DDOST (BioGRID) [PMID 35831895]; DDX47 (BioGRID) [PMID 35831895]; DGCR8 (BioGRID) [PMID 34188037]; DIMT1 (BioGRID) [PMID 35831895]; DNAJB11 (BioGRID) [PMID 35831895]; DNAJC9 (BioGRID) [PMID 35831895]; DNM2 (IntAct/BioGRID) [PMID 32296183].
RNF8 interacts with DNTTIP2 (IntAct/BioGRID) [PMID 32296183]; DSC1 (BioGRID) [PMID 35831895]; DSG1 (BioGRID) [PMID 35831895]; DSP (BioGRID) [PMID 35831895]; DYRK2 (BioGRID) [PMID 28194753]; EBNA1BP2 (BioGRID) [PMID 35831895]; EEF1A1 (BioGRID) [PMID 35831895]; EEF1B2 (BioGRID) [PMID 35831895]; EEF1D (BioGRID) [PMID 35831895]; EEF1G (BioGRID) [PMID 35831895]; EEF2 (BioGRID) [PMID 35831895]; EIF2S1 (BioGRID) [PMID 35831895]; EIF2S2 (BioGRID) [PMID 35831895]; EIF2S3 (BioGRID) [PMID 35831895]; EIF3I (BioGRID) [PMID 35831895]; EIF3L (BioGRID) [PMID 35831895]; EIF4A2 (BioGRID) [PMID 35831895]; EIF5B (BioGRID) [PMID 35831895]; EIF6 (BioGRID) [PMID 35831895]; ENO1 (BioGRID) [PMID 35831895]; EPN2 (IntAct/BioGRID) [PMID 32296183]; EPN3 (IntAct/BioGRID) [PMID 32296183]; ERCC1 (IntAct/DIP) [PMID 26503038]; ERCC4 (IntAct/DIP) [PMID 26503038]; EWSR1 (BioGRID) [PMID 35831895].
RNF8 interacts with EXOSC2 (BIND/IntAct/BioGRID/HPRD) [PMID 15231747]; FABP5 (BioGRID) [PMID 35831895]; FAM118B (IntAct) [PMID 32296183]; FAM9B (IntAct/BioGRID) [PMID 32296183]; FBL (BioGRID) [PMID 35831895]; FLG (BioGRID) [PMID 35831895]; FLG2 (BioGRID) [PMID 35831895]; FOXM1 (BioGRID) [PMID 27526106]; FRG1 (BioGRID) [PMID 35831895]; FSD2 (IntAct/BioGRID) [PMID 32296183]; FUS (BioGRID) [PMID 35831895]; G3BP1 (BioGRID) [PMID 35831895]; GAPDH (BioGRID) [PMID 35831895]; GGCT (BioGRID) [PMID 35831895]; GNB1 (BioGRID) [PMID 35831895]; GPRASP2 (IntAct/BioGRID) [PMID 32296183]; GSTP1 (BioGRID) [PMID 35831895]; GTF2H3 (BioGRID) [PMID 35831895]; H1-2 (BioGRID) [PMID 35831895]; H2AC20 (BioGRID) [PMID 22980979, 28525740]; H2AC4 (BioGRID) [PMID 33710666]; H2AC8 (BioGRID) [PMID 33710666]; H2AX (IntAct/BioGRID) [PMID 18001824, 18001825, 22980979, 26507658, 28983621]; H2BC21 (BioGRID) [PMID 22980979]; H2BC3 (BioGRID) [PMID 28552346, 33710666].
RNF8 interacts with H3-3A (BioGRID) [PMID 28507061, 35831895]; H3-3B (BioGRID) [PMID 28507061, 35831895]; H4C1 (BioGRID) [PMID 35831895]; H4C11 (BioGRID) [PMID 35831895]; H4C12 (BioGRID) [PMID 35831895]; H4C13 (BioGRID) [PMID 35831895]; H4C14 (BioGRID) [PMID 35831895]; H4C15 (BioGRID) [PMID 35831895]; H4C16 (BioGRID) [PMID 35831895]; H4C2 (BioGRID) [PMID 35831895]; H4C3 (BioGRID) [PMID 35831895]; H4C4 (BioGRID) [PMID 35831895]; H4C5 (BioGRID) [PMID 35831895]; H4C6 (BioGRID) [PMID 35831895]; H4C8 (BioGRID) [PMID 35831895]; H4C9 (BioGRID) [PMID 35831895]; HADHB (BioGRID) [PMID 35831895]; HBA1 (BioGRID) [PMID 35831895]; HBA2 (BioGRID) [PMID 35831895]; HBB (BioGRID) [PMID 35831895]; HERC2 (IntAct/DIP/BioGRID) [PMID 20023648, 22508508, 22814251, 25305019, 26503038]; HNRNPD (BioGRID) [PMID 35831895]; HNRNPK (BioGRID) [PMID 35831895]; HNRNPU (BioGRID) [PMID 35831895]; HOMEZ (IntAct/BioGRID) [PMID 25416956, 32296183].
RNF8 interacts with HRNR (BioGRID) [PMID 35831895]; HSP90AA1 (BioGRID) [PMID 35831895]; HSP90B1 (BioGRID) [PMID 35831895]; HSPA1A (BioGRID) [PMID 35831895]; HSPA1B (BioGRID) [PMID 35831895]; HSPA4 (BioGRID) [PMID 35831895]; HSPA5 (BioGRID) [PMID 35831895]; HSPA7 (BioGRID) [PMID 35831895]; HSPA8 (BioGRID) [PMID 35831895]; HSPA9 (BioGRID) [PMID 35831895]; HSPB1 (BioGRID) [PMID 35831895]; IKBKB (BioGRID) [PMID 28499869]; JCHAIN (BioGRID) [PMID 35831895]; JMJD1C (IntAct/DIP/BioGRID) [PMID 24240613]; JUP (BioGRID) [PMID 35831895]; KANK2 (IntAct) [PMID 32296183]; KDM4A (BioGRID) [PMID 22373579]; KIF24 (IntAct/BioGRID) [PMID 32296183]; KMT5A (BioGRID) [PMID 33710666]; KPRP (BioGRID) [PMID 35831895]; KRT1 (BioGRID) [PMID 35831895]; KRT10 (BioGRID) [PMID 35831895]; KRT14 (BioGRID) [PMID 35831895]; KRT16 (BioGRID) [PMID 35831895]; KRT17 (BioGRID) [PMID 35831895].
RNF8 interacts with KRT2 (BioGRID) [PMID 35831895]; KRT3 (BioGRID) [PMID 35831895]; KRT5 (BioGRID) [PMID 35831895]; KRT6A (BioGRID) [PMID 35831895]; KRT6B (BioGRID) [PMID 35831895]; KRT77 (BioGRID) [PMID 35831895]; KRT78 (BioGRID) [PMID 35831895]; KRT80 (BioGRID) [PMID 35831895]; KRT9 (BioGRID) [PMID 35831895]; KRTAP10-1 (BioGRID) [PMID 32296183]; KRTAP10-8 (IntAct/BioGRID) [PMID 32296183]; KRTAP9-2 (IntAct/BioGRID) [PMID 32296183]; KRTAP9-8 (IntAct/BioGRID) [PMID 32296183]; LANCL1 (BioGRID) [PMID 35831895]; LCN1 (BioGRID) [PMID 35831895]; LCN2 (BioGRID) [PMID 35831895]; LDHA (BioGRID) [PMID 35831895]; LDHB (BioGRID) [PMID 35831895]; LGALS7 (BioGRID) [PMID 35831895]; LGALS7B (BioGRID) [PMID 35831895]; LMNA (BioGRID) [PMID 35831895]; LMO4 (IntAct/BioGRID) [PMID 32296183]; LRPPRC (BioGRID) [PMID 35831895]; LRRC59 (BioGRID) [PMID 35831895]; LTF (BioGRID) [PMID 35831895].
RNF8 interacts with LYN (BioGRID) [PMID 35831314]; LYZ (BioGRID) [PMID 35831895]; MAD1L1 (IntAct/BioGRID) [PMID 25416956, 31515488, 32296183]; MAD2L1 (BioGRID) [PMID 33961781]; MAGED1 (BioGRID) [PMID 27035619]; MAP1B (BioGRID) [PMID 35831895]; MAP4 (BioGRID) [PMID 35831895]; MAPK1 (IntAct/BioGRID) [PMID 32296183]; MARCKS (BioGRID) [PMID 35831895]; MCPH1 (IntAct) [PMID 18001825]; MDC1 (IntAct/DIP/BioGRID/HPRD) [PMID 18001824, 18001825, 18006705, 24240613, 25512560, 26734725 and 1 more]; MDH2 (BioGRID) [PMID 35831895]; MDM2 (IntAct/BioGRID) [PMID 22493164]; MDN1 (BioGRID) [PMID 35831895]; MGMT (BioGRID) [PMID 16226712]; MRE11 (BioGRID) [PMID 23115235]; MTDH (BioGRID) [PMID 35831895]; MYC (BioGRID) [PMID 30415952, 35428760]; NACA (BioGRID) [PMID 35831895]; NBN (IntAct/BioGRID) [PMID 18001825, 23115235, 26869104]; NCL (BioGRID) [PMID 35831895]; NDUFS3 (BioGRID) [PMID 35831895]; NFXL1 (BioGRID) [PMID 35831895]; NONO (BioGRID) [PMID 30445466, 34017080]; NPM1 (BioGRID) [PMID 35831895].
RNF8 interacts with OLA1 (BioGRID) [PMID 35831895]; ORC2 (IntAct) [PMID 18001825]; P4HB (BioGRID) [PMID 35831895]; PABPC1 (BioGRID) [PMID 35831895]; PARP1 (BioGRID) [PMID 35831895]; PBDC1 (BioGRID) [PMID 35831895]; PBRM1 (BioGRID) [PMID 35831895]; PCBP1 (BioGRID) [PMID 35831895]; PCBP2 (BioGRID) [PMID 35831895]; PCNA (BioGRID) [PMID 18948756, 22980979, 35831895]; PCYT1A (IntAct/BioGRID) [PMID 32296183]; PGRMC2 (IntAct/BioGRID) [PMID 32296183]; PHB1 (BioGRID) [PMID 35831895]; PHB2 (BioGRID) [PMID 35831895]; PICK1 (IntAct/BioGRID) [PMID 32296183]; PIWIL1 (BioGRID) [PMID 28552346]; PKM (BioGRID) [PMID 35831895]; PKP1 (BioGRID) [PMID 35831895]; PNMA2 (IntAct/BioGRID) [PMID 21516116, 25416956, 32296183]; POLD4 (BioGRID) [PMID 23233665]; POLDIP2 (BioGRID) [PMID 35831895]; POLR1G (BioGRID) [PMID 34079125]; PPCDC (IntAct) [PMID 32296183]; PPP1CB (BioGRID) [PMID 35831895]; PPP2R5A (BioGRID) [PMID 35831895].
RNF8 interacts with PRDX1 (BioGRID) [PMID 35831895]; PRDX2 (BioGRID) [PMID 35831895]; PRKDC (IntAct/BioGRID) [PMID 30021884]; PRKN (BioGRID) [PMID 35256949]; PRPF19 (IntAct/DIP) [PMID 26503038]; PRPS1 (BioGRID) [PMID 35831895]; PSMA5 (BioGRID) [PMID 35831895]; PSMA6 (BioGRID) [PMID 35831895]; PSMA7 (BioGRID) [PMID 35831895]; PSMB1 (IntAct/BioGRID) [PMID 32296183, 35831895]; PSMB4 (BioGRID) [PMID 35831895]; PYCR2 (BioGRID) [PMID 35831895]; QPCTL (BioGRID) [PMID 35831895]; RACK1 (BioGRID) [PMID 35831895]; RAD50 (BioGRID) [PMID 23115235]; RARA (BioGRID) [PMID 35831895]; RBBP4 (BioGRID) [PMID 35831895]; RBFOX2 (IntAct/BioGRID) [PMID 25416956, 32296183]; RBM25 (BioGRID) [PMID 35831895]; RECQL4 (BioGRID) [PMID 33674555]; RFC3 (BioGRID) [PMID 35831895]; RFC4 (BioGRID) [PMID 35831895]; RFC5 (BioGRID) [PMID 35831895]; RNF126 (BioGRID) [PMID 30529286]; RPL19 (BioGRID) [PMID 35831895].
RNF8 interacts with RPL22 (BioGRID) [PMID 35831895]; RPL29 (BioGRID) [PMID 35831895]; RPL7 (BioGRID) [PMID 35831895]; RPLP0 (BioGRID) [PMID 35831895]; RPS27A (DIP) [PMID 22266820]; RPS3 (BioGRID) [PMID 35831895]; RPS3A (BioGRID) [PMID 35831895]; RPS4X (BioGRID) [PMID 35831895]; RPS9 (BioGRID) [PMID 35831895]; RPSA (BioGRID) [PMID 22814251, 35831895]; RUVBL2 (IntAct/DIP/BioGRID) [PMID 26503038, 35831895]; RXRA (BioGRID/HPRD) [PMID 14981089]; RYBP (BioGRID) [PMID 29320735]; S100A7 (BioGRID) [PMID 35831895]; S100A8 (BioGRID) [PMID 35831895]; S100A9 (BioGRID) [PMID 35831895]; SBSN (BioGRID) [PMID 35831895]; SCN3B (IntAct/BioGRID) [PMID 32296183]; SEPTIN3 (IntAct/BioGRID) [PMID 25416956, 31515488, 32296183]; SEPTIN7 (BioGRID) [PMID 23442799]; SEPTIN8 (BioGRID) [PMID 23442799]; SERBP1 (BioGRID) [PMID 35831895]; SERPINB12 (BioGRID) [PMID 35831895]; SERPINB3 (BioGRID) [PMID 35831895]; SF3B1 (BioGRID) [PMID 35831895].
RNF8 interacts with SF3B3 (BioGRID) [PMID 35831895]; SFN (BioGRID) [PMID 35831895]; SFPQ (BioGRID) [PMID 35831895]; SH3GL3 (BioGRID) [PMID 32296183]; SLC25A3 (BioGRID) [PMID 35831895]; SNAI2 (BioGRID) [PMID 32753472]; SPTAN1 (BioGRID) [PMID 35831895]; SPTBN1 (BioGRID) [PMID 35831895]; SSR1 (BioGRID) [PMID 35831895]; STRAP (BioGRID) [PMID 35831895]; STX11 (IntAct/BioGRID) [PMID 32296183]; SUMO2 (BioGRID) [PMID 28983621]; SUMO3 (BioGRID) [PMID 28983621]; TGM1 (BioGRID) [PMID 35831895]; TGM3 (BioGRID) [PMID 35831895]; THOC1 (BioGRID) [PMID 35831895]; THOC6 (BioGRID) [PMID 35831895]; TIMM50 (BioGRID) [PMID 35831895]; TLK2 (IntAct) [PMID 33323470]; TMEM79 (IntAct/BioGRID) [PMID 21516116, 25416956, 31515488, 32296183]; TNF (BioGRID) [PMID 24980434]; TNFRSF1A (BioGRID) [PMID 24980434]; TNIP1 (IntAct/BioGRID) [PMID 32296183]; TOMM20L (IntAct/BioGRID) [PMID 32296183]; TP53BP1 (IntAct/BioGRID) [PMID 18001825, 20016603, 20075863, 29499138].
RNF8 interacts with TPI1 (BioGRID) [PMID 35831895]; TPM1 (BioGRID) [PMID 35831895]; TPR (IntAct/DIP) [PMID 26503038]; TRIM21 (BioGRID) [PMID 35831895]; TRIM25 (BioGRID) [PMID 29117863]; TRIM29 (BioGRID) [PMID 26381412]; TUBA1A (BioGRID) [PMID 35831895]; TUBA1B (BioGRID) [PMID 35831895]; TUBB (BioGRID) [PMID 35831895]; TUBB4B (BioGRID) [PMID 35831895]; TWIST1 (BioGRID) [PMID 29748601]; TXN (BioGRID) [PMID 35831895]; UBA52 (DIP) [PMID 22266820]; UBB (DIP) [PMID 22266820]; UBC (IntAct/DIP/BioGRID) [PMID 22266820, 25909880, 26285145, 35831895]; UBE2D1 (BioGRID) [PMID 11322894, 22266820]; UBE2D2 (IntAct/BioGRID) [PMID 19690564, 32296183]; UBE2D3 (BioGRID) [PMID 18948756, 22373579, 23233665, 28244869]; UBE2E1 (BioGRID/HPRD) [PMID 11322894]; UBE2E2 (BioGRID/HPRD) [PMID 11322894, 20023648, 21911360]; UBE2E3 (BioGRID/HPRD) [PMID 11322894]; UBE2N (IntAct/BioGRID) [PMID 16215985, 18678647, 19549727, 20023648, 21911360, 22589545 and 10 more]; UBE2S (BioGRID) [PMID 28525740]; UBE2V2 (BioGRID) [PMID 22589545, 31792955]; UBE2W (IntAct/BioGRID) [PMID 19549727].
RNF8 interacts with USP16 (BioGRID) [PMID 25305019]; VCP (IntAct/BioGRID) [PMID 25416956]; VDAC1 (BioGRID) [PMID 35831895]; VPS35 (BioGRID) [PMID 35831895]; VRK1 (IntAct/BioGRID) [PMID 26869104]; WASHC3 (IntAct) [PMID 32296183]; WASL (IntAct/BioGRID) [PMID 21516116, 25416956, 31515488, 32296183]; WDR5 (BioGRID) [PMID 35831895]; WDR82 (BioGRID) [PMID 35831895]; WRAP53 (BioGRID) [PMID 25512560, 26734725, 27715493]; XRCC5 (IntAct/DIP/BioGRID) [PMID 22266820]; YBX1 (BioGRID) [PMID 35831895]; YEATS4 (BioGRID) [PMID 22068108]; YWHAE (BioGRID) [PMID 35831895]; YWHAQ (BioGRID) [PMID 35831895]; YWHAZ (BioGRID) [PMID 35831895]; ZBTB10 (IntAct/BioGRID) [PMID 32296183]; ZNF346 (IntAct/BioGRID) [PMID 32296183]; ZNF496 (IntAct/BioGRID) [PMID 32296183].
RNF8 is in a complex with NBN (CORUM) [PMID 26869104]; VRK1 (CORUM) [PMID 26869104].